# increased brain tumor incidence

Organism: Mus musculus (genes given as human orthologs)
Source: Harmonizome dataset MPO Gene-Phenotype Associations
Set type: phenotype
Association: gene-phenotype associations from phenotyping studies of knockout mice
Measurement: association by various assays depending on phenotype

greater than the expected number of abnormal rapidly proliferating cells in the brain, usually in the form of a distinct mass, occurring in a specific population in a given time period (Mammalian Phenotype Ontology, MP_0009277)

Genes (9):
LIG4 TP53 PTCH1 CDKN2A MSH2 RB1 CXCR6 SMARCB1 BUB1

Link: http://www.informatics.jax.org/searches/Phat.cgi?id=MP:0009277
